# regulation of response to endoplasmic reticulum stress

Organism: Mus musculus
Source: Gene Ontology annotations
Aspect: biological process
Evidence codes: IBA biological aspect of ancestor; IEA electronic annotation; IMP mutant phenotype; ISO sequence orthology; ISS sequence or structural similarity

Any process that modulates the frequency, rate or extent of response to endoplasmic reticulum stress.

Genes annotated directly (5):
- Manf (mesencephalic astrocyte-derived neurotrophic factor): involved in, IEA; ISO
- Mbtps2 (membrane-bound transcription factor peptidase, site 2): involved in, IBA
- Nfe2l1 (nuclear factor, erythroid derived 2,-like 1): acts upstream of or within, IMP PMID:29400713
- Nupr1 (nuclear protein transcription regulator 1): involved in, ISS; ISO; IEA
- Sigmar1 (sigma non-opioid intracellular receptor 1): involved in, IBA

Further genes annotated to more specific terms (84):
- Abca7 (ATP-binding cassette, sub-family A member 7)
- Agr2 (anterior gradient 2)
- Akt1 (Akt serine/threonine kinase 1)
- Akt2 (Akt serine/threonine kinase 2)
- Akt3 (Akt serine/threonine kinase 3)
- Alox5 (arachidonate 5-lipoxygenase)
- App (amyloid beta precursor protein)
- Aqp11 (aquaporin 11)
- Atad3a (ATPase family, AAA domain containing 3A)
- Atf6 (activating transcription factor 6)
- Atf6b (activating transcription factor 6 beta)
- Atxn3 (ataxin 3)
- Bag6 (BCL2-associated athanogene 6)
- Bcap31 (B cell receptor associated protein 31)
- Bcl2l1 (BCL2-like 1)
- Bfar (bifunctional apoptosis regulator)
- Bok (BCL2-related ovarian killer)
- Cav1 (caveolin 1, caveolae protein)
- Clu (clusterin)
- Cops5 (COP9 signalosome subunit 5)
- Creb3 (cAMP responsive element binding protein 3)
- Creb3l1 (cAMP responsive element binding protein 3-like 1)
- Crebrf (CREB3 regulatory factor)
- Ddit3 (DNA-damage inducible transcript 3)
- Ddrgk1 (DDRGK domain containing 1)
- Dnajb9 (DnaJ heat shock protein family (Hsp40) member B9)
- Eif2ak3 (eukaryotic translation initiation factor 2 alpha kinase 3)
- Ern1 (endoplasmic reticulum to nucleus signalling 1)
- Erp29 (endoplasmic reticulum protein 29)
- Fcgr2b (Fc receptor, IgG, low affinity IIb)
- Ficd (FIC domain containing)
- Grina (glutamate receptor, ionotropic, N-methyl D-aspartate-associated protein 1 (glutamate binding))
- Herpud1 (homocysteine-inducible, endoplasmic reticulum stress-inducible, ubiquitin-like domain member 1)
- Hspa1a (heat shock protein family A (Hsp70) member 1A)
- Hspa5 (heat shock protein family A (Hsp70) member 5)
- Hyou1 (hypoxia up-regulated 1)
- Igtp (interferon gamma induced GTPase)
- Ikbkg (inhibitor of kappaB kinase gamma)
- Lpcat3 (lysophosphatidylcholine acyltransferase 3)
- Lrrk2 (leucine-rich repeat kinase 2)
- Nck1 (non-catalytic region of tyrosine kinase adaptor protein 1)
- Nck2 (non-catalytic region of tyrosine kinase adaptor protein 2)
- Nr1h2 (nuclear receptor subfamily 1, group H, member 2)
- Nr1h3 (nuclear receptor subfamily 1, group H, member 3)
- Opa1 (OPA1, mitochondrial dynamin like GTPase)
- Park7 (Parkinson disease (autosomal recessive, early onset) 7)
- Pdia6 (protein disulfide isomerase associated 6)
- Pdx1 (pancreatic and duodenal homeobox 1)
- Pigbos1 (Pigb opposite strand 1)
- Pik3r1 (phosphoinositide-3-kinase regulatory subunit 1)
- Prkn (parkin RBR E3 ubiquitin protein ligase)
- Ptpn1 (protein tyrosine phosphatase, non-receptor type 1)
- Ptpn2 (protein tyrosine phosphatase, non-receptor type 2)
- Rnf183 (ring finger protein 183)
- Rnf185 (ring finger protein 185)
- Rnft1 (ring finger protein, transmembrane 1)
- Rnft2 (ring finger protein, transmembrane 2)
- Selenos (selenoprotein S)
- Serinc3 (serine incorporator 3)
- Sgta (small glutamine-rich tetratricopeptide repeat (TPR)-containing, alpha)
- Shisa5 (shisa family member 5)
- Sik2 (salt inducible kinase 2)
- Sirt1 (sirtuin 1)
- Spop (speckle-type BTB/POZ protein)
- Stub1 (STIP1 homology and U-Box containing protein 1)
- Svip (small VCP/p97-interacting protein)
- Syvn1 (synovial apoptosis inhibitor 1, synoviolin)
- Tmbim6 (transmembrane BAX inhibitor motif containing 6)
- Tmem259 (transmembrane protein 259)
- Tmem33 (transmembrane protein 33)
- Tmem67 (transmembrane protein 67)
- Tmx1 (thioredoxin-related transmembrane protein 1)
- Txndc12 (thioredoxin domain containing 12 (endoplasmic reticulum))
- Ubqln1 (ubiquilin 1)
- Ubqln2 (ubiquilin 2)
- Ubxn1 (UBX domain protein 1)
- Ubxn2a (UBX domain protein 2A)
- Ufl1 (UFM1 specific ligase 1)
- Usp13 (ubiquitin specific peptidase 13 (isopeptidase T-3))
- Usp14 (ubiquitin specific peptidase 14)
- Usp19 (ubiquitin specific peptidase 19)
- Usp25 (ubiquitin specific peptidase 25)
- Wfs1 (wolframin ER transmembrane glycoprotein)
- Xbp1 (X-box binding protein 1)

Identifier: GO:1905897
Synonyms: regulation of cellular response to endoplasmic reticulum stress; regulation of ER stress response; regulation of response to ER stress
Parent terms: is a regulation of cellular response to stress
Regulates: regulates response to endoplasmic reticulum stress
Child terms with annotated genes: regulation of endoplasmic reticulum stress-induced eIF2 alpha phosphorylation (1); regulation of endoplasmic reticulum unfolded protein response (31); regulation of endoplasmic reticulum stress-induced intrinsic apoptotic signaling pathway (33); negative regulation of response to endoplasmic reticulum stress (49); regulation of ERAD pathway (24); positive regulation of response to endoplasmic reticulum stress (35)
